aminoglycan biosynthetic process
Homo sapiens, Harmonizome dataset GO Biological Process Annotations 2023

The chemical reactions and pathways resulting in the formation of aminoglycans, any polymer containing amino groups that consists of more than about 10 monosaccharide residues joined to each other by glycosidic linkages. (Gene Ontology, GO_0006023)

Link: http://amigo.geneontology.org/amigo/term/GO_0006023
Set type: biological process
Association: gene-biological process associations from curated gene annotations
Measurement: association by literature curation

Genes (22):
- B3GALT6 (beta-1,3-galactosyltransferase 6)
- B3GAT3 (beta-1,3-glucuronyltransferase 3)
- B3GNT1
- B3GNT2 (UDP-GlcNAc:betaGal beta-1,3-N-acetylglucosaminyltransferase 2)
- B3GNT3 (UDP-GlcNAc:betaGal beta-1,3-N-acetylglucosaminyltransferase 3)
- B3GNT4 (UDP-GlcNAc:betaGal beta-1,3-N-acetylglucosaminyltransferase 4)
- B4GALT7 (beta-1,4-galactosyltransferase 7)
- EXT1 (exostosin glycosyltransferase 1)
- EXT2 (exostosin glycosyltransferase 2)
- GALNT5 (polypeptide N-acetylgalactosaminyltransferase 5)
- GCNT2 (glucosaminyl (N-acetyl) transferase 2 (I blood group))
- HAS1 (hyaluronan synthase 1)
- HEXA (hexosaminidase subunit alpha)
- HS3ST1 (heparan sulfate-glucosamine 3-sulfotransferase 1)
- HS3ST2 (heparan sulfate-glucosamine 3-sulfotransferase 2)
- HS3ST3A1 (heparan sulfate-glucosamine 3-sulfotransferase 3A1)
- HS3ST3B1 (heparan sulfate-glucosamine 3-sulfotransferase 3B1)
- PXYLP1 (2-phosphoxylose phosphatase 1)
- QTGAL (queuosine-tRNA galactosyltransferase)
- UGDH (UDP-glucose 6-dehydrogenase)
- XYLT1 (xylosyltransferase 1)
- XYLT2 (xylosyltransferase 2)
